Organism: Homo sapiens
Source: Harmonizome
Sets of genes/proteins extracted from pathway figures in research publications using optical character recognition, updated for 2024

GAL, TH (PMC10374575__F6; GHS-R1a/D2R heterodimers activation in dopaminergic neurons (Pathway Figure Optical Character Recognition, ))
ATF2, ELK1, MYD88, TRADD, TRAF2, TRAF6 (PMC2212359__F5; HToll and TNFR-1 signaling pathways (Pathway Figure Optical Character Recognition, ))
CCL1, CCR8, FAP, ITGBL1, TNFAIP3 (PMC10845297__F3; Fibroblasts of metastatic organ in PMN formation (Pathway Figure Optical Character Recognition, ))
CD44, GRB2, HGF, ICAM1, PI3, SRC (PMC3225017__F3; c-MET transactivation (Pathway Figure Optical Character Recognition, ))
EIF4B, EIF4E, TSC1, TSC2 (PMC10970237__F5; Zein-Derived Peptides from Corn Promote the Proliferation of C2C12 Myoblasts via Crosstalk of mTORC1 and mTORC2 Signaling Pathways (Pathway Figure Optical Character Recognition, ))
CALR, EPOR, MPL (PMC11215396__F1; CXCL8 and its cognate receptors CXCR1/CXCR2 in primary myelofibrosis (Pathway Figure Optical Character Recognition, ))
GAS6, MERTK, PROS1, RHOA, TYRO3 (PMC10779100__F1; Regulation of osteoclast formation by MERTK and TYRO3 (Pathway Figure Optical Character Recognition, ))
IGF1, IGF1R, IGF2, TGFA (PMC2658783__F2; The erbB family and the IGF/IGF-1R system (Pathway Figure Optical Character Recognition, ))
PTCH1, SMAD4, TGFBR2, WNT10B (PMC11284857__F4; Depicted regions primarily reside within the dental follicle tissue surrounding the root apex (Pathway Figure Optical Character Recognition, ))
FDX2, FXN, NFS1 (PMC11021402__F5; Fe and S binding by ISCU2 at consecutive stages of de novo [2Fe-2S] cluster biosynthesis (Pathway Figure Optical Character Recognition, ))
MTOR, PDK1, PTEN, SRC (PMC3245324__F2; Ischemic preconditioning (IPC): signaling pathways and targets (Pathway Figure Optical Character Recognition, ))
EGF, MTOR, PTEN (PMC10886030__F4; Oxidative inactivation of PTEN in insulin-related metabolism and muscle differentiation (Pathway Figure Optical Character Recognition, ))
FOXO1, GH1, IGF1, PDK1, PTEN (PMC2631405__F1; Role of the GH/IGF-1 axis in lifespan and healthspan: lessons from animal models (Pathway Figure Optical Character Recognition, ))
CGAS, IRF3, TBK1 (PMC10774482__F1; Canonical signaling pathways of cGAS (Pathway Figure Optical Character Recognition, ))
MDH1, MDH2, PDC (PMC2652310__F1; Anaerobic metabolic pathways in C (Pathway Figure Optical Character Recognition, ))
CTNNB1, MST1, TIMP1 (PMC11117599__F5; SO2 exerts its antifibrotic effects by modulating key intracellular signaling cascades (Pathway Figure Optical Character Recognition, ))
BAX, IL6, IL6R, STAT3 (PMC11062983__F7; pDNA-tachyplesin treatment stimulates the immune system and increases the probability of apoptosis in MC4-L2 tumor cells (Pathway Figure Optical Character Recognition, ))
CD4, ISG15, ULBP2 (PMC10958678__F7; P53 and mut‐p53 in the TME during cancer development (Pathway Figure Optical Character Recognition, ))
BDNF, IGF1, KEAP1, NGF, SIRT1 (PMC2477698__F1; Examples of the molecular mechanisms by which phytochemicals activate hormetic stress response pathways (Pathway Figure Optical Character Recognition, ))
HES1, HES7, IFNG, LFNG, MESP2, PSEN1 (PMC1992444__F3; Interaction map of the Notch signaling pathway (Pathway Figure Optical Character Recognition, ))
DHCR24, DHCR7, EBP, KLHL27, MVK, PMVK (PMC10152446__F7; Structure Elucidation and Biosynthesis of Nannosterols A and B, Myxobacterial Sterols from Nannocystis sp. MNa10993 (Pathway Figure Optical Character Recognition, ))
APP, BCR, FER (PMC2529314__F7; Interactions of KEGG pathways for differentially expressed genes in different stages of PAD (Pathway Figure Optical Character Recognition, ))
CD4, ITK, LAT, LCK, MTOR, SRC (PMC261890__F8; T Cell Receptor-Independent Basal Signaling via Erk and Abl Kinases Suppresses RAG Gene Expression (Pathway Figure Optical Character Recognition, ))
KCNE1, KCNQ1, MITF, SOX10 (PMC2575467__F5; A model of KCNQ1/KCNE1 function in embryogenesis (Pathway Figure Optical Character Recognition, ))
KLHL27, MVD, MVK (PMC10935121__F8; DEG pathways involved in the sesquiterpene synthesis pathway (Pathway Figure Optical Character Recognition, ))
AGO1, AGO2, AGO3, DROSHA, MAEL (PMC2592633__F1; RNAi pathways in Drosophila (Pathway Figure Optical Character Recognition, ))
ICAM1, JAK1, SOCS3, STAT1, STAT3 (PMC2268054__F2; Mutations in the glycoprotein 130 (gp130) receptor lead to an imbalance in downstream signalling pathways (Pathway Figure Optical Character Recognition, ))
EGFR, MTOR, ORAI1, SRC, STIM1 (PMC11172918__F3; Different signaling pathways activated by the binding of CGs and ROS to NKS (Pathway Figure Optical Character Recognition, ))
MTOR, NFAT5, TSC1 (PMC10815231__F3; Action of ncRNAs in CKD (Pathway Figure Optical Character Recognition, ))
SMAD1, SMAD2, SMAD3 (PMC1421310__F1; High-Throughput Drug Screening of the DPC4 Tumor-Suppressor Pathway in Human Pancreatic Cancer Cells (Pathway Figure Optical Character Recognition, ))

Collection: PFOCR Pathway Figure Associations 2024
